Disease: Porokeratosis
Species: Homo sapiens
Database: DisGeNET, all sources
UMLS: C0162839
Class: Congenital Abnormality

Score 0.3 or more (1):
SART3

Score 0.1 to 0.3 (5):
- MVD (mevalonate diphosphate decarboxylase)
- FDPS (farnesyl diphosphate synthase)
- MVK (mevalonate kinase)
- PMVK (phosphomevalonate kinase)
- SLC17A9 (solute carrier family 17 member 9)

Score below 0.1, mostly text-mined (5):
- TP53 (tumor protein p53)
- XRS (X-ray sensitivity)
- GGPS1 (geranylgeranyl diphosphate synthase 1)
- ARPC3 (actin related protein 2/3 complex subunit 3)
- SSH1 (slingshot protein phosphatase 1)
